Gene set: abnormality of muscle physiology
Species: Homo sapiens
Database: Harmonizome dataset HPO Gene-Disease Associations
Description: A functional abnormality of a skeletal muscle. (Human Phenotype Ontology, HP_0011804)
Link: http://compbio.charite.de/hpoweb/showterm?id=HP:0011804
Set type: phenotype
Association: gene-phenotype associations by mapping disease genes to disease phenotypes
Measurement: association by data aggregation

Genes (1183):
A2ML1 AAAS AARS1 AARS2 AASS ABAT ABCA1 ABCB7 ABCC8 ABCC9 ABCD1 ABCD3 ABHD12 ABHD5 ACAD8 ACAD9 ACADM ACADS ACADSB ACADVL ACOX1 ACP2 ACSL4 ACTA1 ACTB
ACTC1 ACTN2 ACY1 ADA2 ADAMTS2 ADAR ADCY5 ADCY6 ADGRG1 ADSL AFG3L2 AGA AGK AGL AGRN AHI1 AIFM1 AIMP1 AIPL1 ALAD ALDH18A1 ALDH3A2 ALDH5A1 ALDH7A1 ALG1
ALG11 ALG12 ALG3 ALG6 ALG9 ALPL ALS2 AMACR AMER1 AMMECR1 AMPD1 AMPD2 AMT ANG ANK3 ANKH ANO5 ANOS1 ANTXR2 AP1S2 AP4B1 AP4E1 AP4M1 AP4S1 AP5Z1
APC APOA1 APTX AR ARG1 ARHGAP31 ARHGEF9 ARID1A ARID1B ARL13B ARMC5 ARNT2 ARSA ARVCF ARX ASAH1 ASCL1 ASNS ASPA ASXL1 ATCAY ATIC ATL1 ATM ATP10A
ATP13A2 ATP2A1 ATP2B3 ATP6AP2 ATP6V0A2 ATP7A ATP8A2 ATPAF2 ATRX ATXN1 ATXN2 ATXN3 ATXN7 ATXN8 ATXN8OS AUH B3GALNT2 B3GALT6 B3GAT3 B3GNT1 B4GALNT1 B4GALT1 B4GALT7 B9D1 BAG3
BAZ1B BCKDHA BCKDHB BCS1L BDNF BICD2 BIN1 BMP2 BMP4 BMPER BMS1 BOLA3 BRAF BRWD3 BSCL2 BSND BTD BUB1 BUB1B BUB3 C19orf12 C4A C9orf72 CA8 CACNA1A
CACNA1D CACNA1S CAMKMT CAMTA1 CANT1 CAPN3 CASK CASR CAV1 CAV3 CAVIN1 CC2D2A CCDC22 CCDC78 CCN2 CCN6 CCR6 CCT5 CD59 CD96 CDKL5 CDKN1C CEP126 CEP290 CEP41
CEP57 CFL2 CHAT CHCHD10 CHD7 CHKB CHL1 CHMP1A CHMP2B CHRNA1 CHRNA7 CHRNB1 CHRND CHRNE CLCF1 CLCN1 CLCN7 CLCNKA CLCNKB CLDN16 CLIC2 CLIP2 CLP1 CNBP CNTN1
CNTN4 CNTNAP1 COA5 COASY COG1 COG4 COG5 COG6 COG7 COG8 COL12A1 COL1A1 COL1A2 COL2A1 COL4A1 COL4A2 COL5A1 COL5A2 COL6A1 COL6A2 COL6A3 COL9A3 COLQ COMT COQ2
COQ8A COX10 COX14 COX15 COX20 COX6B1 CP CPLANE1 CPOX CPS1 CPT1A CPT2 CRB1 CRBN CREBBP CRLF1 CRPPA CRX CRYAB CSF1R CSPP1 CSRP3 CTC1 CTLA4 CTNNB1
CTNND2 CTNS CTSD CTSH CYB5R3 CYFIP1 CYP27A1 CYP27B1 CYP2R1 CYP2U1 CYP7B1 D2HGDH DAG1 DARS1 DARS2 DBT DCAF8 DCTN1 DCX DDC DDHD1 DDHD2 DDR2 DECR1 DES
DGUOK DHCR24 DHCR7 DHFR DIS3L2 DKC1 DLAT DLD DMD DMGDH DMPK DNA2 DNAJB2 DNAJB6 DNAJC19 DNASE1L3 DNM2 DNMT1 DOCK6 DOK7 DOLK DPAGT1 DPM1 DPM2 DPM3
DPYD DRD2 DRD5 DSE DSG2 DST DUOX2 DUOXA2 DUSP6 DUX4 DYNC1H1 DYSF EARS2 EDN3 EDNRB EFNB1 EGR2 EHMT1 EIF2AK3 EIF2B1 EIF2B2 EIF2B3 EIF2B4 EIF2B5 ELN
ELOVL4 ELP1 EMX2 ENO3 EOGT EPG5 ERBB4 ERCC1 ERCC2 ERCC5 ERCC6 ERCC6L2 ERCC8 ERF ERLIN2 ETFA ETFB ETFDH ETHE1 EXOSC3 EXT1 EXT2 EYA1 EZH2 FA2H
FAM111A FASTKD2 FBN1 FBP1 FBXO38 FBXO7 FEZF1 FGD4 FGF17 FGF23 FGF8 FGFR1 FGFR3 FH FHL1 FHL2 FIG4 FKBP14 FKRP FKTN FLII FLNA FLNC FLRT3 FLVCR1
FMR1 FOXC2 FOXE1 FOXG1 FOXRED1 FRG1 FTL FTO FUCA1 FUS GAA GABRD GAD1 GALC GALE GAMT GAN GARS1 GATA1 GATAD1 GATM GBA1 GBA2 GBE1 GCDH
GCH1 GCK GCM2 GCSH GDAP1 GDF6 GDNF GFAP GFM1 GFPT1 GJA1 GJB1 GJC2 GLA GLB1 GLDC GLRA1 GLRB GLYCTK GM2A GMPPA GMPPB GNA11 GNE GNPAT
GNPTAB GORAB GOSR2 GP1BB GPC3 GPC4 GPHN GPI GRIA3 GSN GSS GTF2I GTF2IRD1 GUCY2D GUSB GYG1 GYS1 HACD1 HADH HADHA HADHB HBA1 HBA2 HBB HCRT
HDAC4 HDAC8 HEPACAM HESX1 HEXA HEXB HIBCH HINT1 HIRA HK1 HLA-B HLA-DPB1 HLA-DQB1 HLA-DRB1 HLCS HMBS HMGA2 HNRNPDL HOXB1 HPD HPRT1 HRAS HS6ST1 HSD17B10 HSD17B4
HSPB1 HSPB3 HSPB8 HSPD1 HSPG2 HTRA1 HTT HYCC1 IBA57 IDH2 IDUA IFIH1 IGHMBP2 IKBKG IL10 IL12B IL12RB2 IL17RD IL23R IMPDH1 INF2 INPP5E INPPL1 INS IQCB1
IRF5 ISCU ITGA7 ITM2B IYD JAM3 KANK1 KANSL1 KARS1 KAT6B KBTBD13 KCNA1 KCNAB2 KCNC3 KCNE5 KCNJ1 KCNJ10 KCNJ11 KCNJ13 KCNK9 KCNQ2 KCNQ3 KCNT1 KDM5C KDM6A
KIF11 KIF1A KIF1B KIF1C KIF22 KIF2A KIF5A KIF5C KIF7 KIFBP KISS1R KIT KLHL41 KMT2D KRAS KRT14 KRT5 L1CAM L2HGDH LAMA2 LAMA4 LAMB2 LAMP2 LARGE1 LBR
LCA5 LDB3 LDHA LEMD3 LETM1 LHX3 LHX4 LIAS LIFR LIMK1 LITAF LMBRD1 LMNA LMNB1 LORICRIN LPIN1 LPIN2 LRAT LRP4 LRP5 LRPPRC LRSAM1 LTC4S LYRM4 LYRM7
LYST MAFB MAGEL2 MAMLD1 MAN2B1 MANBA MAP2K1 MAP2K2 MARS2 MATR3 MBD5 MBTPS2 MCCC1 MCCC2 MCOLN1 MECP2 MED12 MED17 MED25 MEF2C MEFV MEGF10 MFN2 MGAT2 MGME1
MIPOL1 MKS1 MLC1 MLH1 MLX MLYCD MMAA MMAB MMACHC MMADHC MMUT MOCS1 MOCS2 MOG MOGS MPDU1 MPI MPLKIP MPST MPV17 MPZ MRE11 MRPS16 MRPS22 MSH2
MSH6 MT-ATP8 MT-CO1 MT-CO2 MT-CO3 MT-ND1 MT-ND4 MT-ND5 MT-ND6 MT-TE MT-TF MT-TH MT-TK MT-TL1 MT-TP MT-TQ MT-TS1 MT-TS2 MT-TW MTAP MTHFR MTM1 MTMR2 MTO1 MTPAP
MTRFR MTRR MTTP MUSK MVK MYBPC3 MYF6 MYH14 MYH3 MYH6 MYH7 MYL2 MYO5A MYOT MYPN NAA10 NAGA NALCN NBAS NBN NDE1 NDN NDP NDRG1 NDUFA1
NDUFA10 NDUFA11 NDUFA12 NDUFA2 NDUFA9 NDUFAF1 NDUFAF2 NDUFAF3 NDUFAF4 NDUFAF5 NDUFAF6 NDUFB3 NDUFB9 NDUFS1 NDUFS2 NDUFS3 NDUFS4 NDUFS6 NDUFS7 NDUFS8 NDUFV1 NDUFV2 NEB NECAP1 NEFL
NELFA NEU1 NEXMIF NEXN NF1 NF2 NFIX NFU1 NIPA1 NIPBL NKX2-1 NKX2-5 NLRP12 NLRP3 NMNAT1 NOD2 NOTCH1 NOTCH3 NPC1 NPC2 NPHP1 NR4A2 NRAS NSD1 NSD2
NSDHL NSMF NSUN2 NT5C2 NTNG1 NUBPL NUP62 OAT OCA2 OCLN OCRL OFD1 OGDH OPA1 OPA3 OPHN1 OPTN ORAI1 P2RY11 PABPN1 PAFAH1B1 PAH PANK2 PAX1 PAX3
PAX6 PAX8 PC PCBD1 PCCA PCCB PCNA PDE11A PDE6D PDE8B PDGFRA PDHA1 PDHB PDHX PDP1 PDSS2 PET100 PEX1 PEX10 PEX11B PEX12 PEX13 PEX14 PEX16 PEX19
PEX2 PEX26 PEX3 PEX5 PEX6 PEX7 PFKM PFN1 PGAM2 PGAP1 PGK1 PGM1 PHF6 PHGDH PHKA1 PHKB PHKG2 PHOX2B PHYH PIEZO2 PIGA PIGL PIGV PIK3CA PIK3R1
PIK3R2 PIK3R5 PLA2G6 PLCB1 PLEC PLEKHG5 PLN PLOD1 PLP1 PMM2 PMP22 PMS2 PNP PNPLA2 PNPLA6 PNPO PNPT1 POLA1 POLG POLG2 POLR3A POMGNT1 POMGNT2 POMK POMT1
POMT2 POU1F1 PPM1B PPT1 PQBP1 PRDM16 PRDM5 PREPL PRF1 PRKACA PRKAR1A PRNP PRODH PROK2 PROKR2 PROP1 PRPS1 PRRT2 PRTN3 PRX PSAP PSAT1 PSEN1 PSEN2 PSMB8
PTCH1 PTDSS1 PTEN PTH PTPN11 PTPN22 PTS PUS1 PYCR1 PYGM QDPR RAB18 RAB27A RAB3GAP1 RAB3GAP2 RAB7A RAD21 RAD50 RAF1 RAI1 RANBP2 RAPSN RARB RARS2 RB1
RBCK1 RBM20 RBPJ RD3 RDH12 REEP1 REEP2 RET RETREG1 RFC2 RFT1 RIN2 RIT1 RMND1 RMRP RNASEH2A RNASEH2B RNASEH2C RNASET2 RNF216 RNU4ATAC ROGDI RPE65 RPGRIP1 RPGRIP1L
RPIA RPS6KA3 RRM2B RSPH4A RSPH9 RTEL1 RTN2 RTTN RXYLT1 RYR1 SACS SALL4 SAMHD1 SATB2 SBF2 SC5D SCN11A SCN2A SCN4A SCN5A SCN9A SCNN1B SCNN1G SCO2 SDHA
SDHAF1 SELENON SEMA3A SEMA3E SEMA5A SEPSECS SEPTIN9 SERAC1 SERPINA6 SERPINH1 SETBP1 SETX SGCA SGCB SGCD SGCE SGCG SH2B1 SH3TC2 SHANK3 SHH SIGMAR1 SIL1 SIM1 SIX1
SIX3 SIX5 SIX6 SKI SLC12A1 SLC12A3 SLC12A6 SLC13A5 SLC16A1 SLC16A2 SLC17A5 SLC22A5 SLC25A1 SLC25A12 SLC25A15 SLC25A19 SLC25A20 SLC25A22 SLC25A3 SLC25A4 SLC26A2 SLC26A4 SLC2A1 SLC2A10 SLC2A3
SLC30A10 SLC33A1 SLC34A1 SLC34A3 SLC35C1 SLC3A1 SLC46A1 SLC52A2 SLC52A3 SLC5A5 SLC5A7 SLC6A19 SLC6A3 SLC6A5 SLC6A8 SLC7A7 SMAD4 SMARCA4 SMARCB1 SMARCE1 SMC1A SMC3 SMCHD1 SMN1 SMPD1
SMS SNAI2 SNAP29 SNRPN SOD1 SOS1 SOST SOX10 SOX11 SOX2 SOX9 SPART SPAST SPATA7 SPEG SPG11 SPG21 SPG7 SPR SPRY4 SPTAN1 SPTBN2 SPTLC1 SPTLC2 ST3GAL3
ST3GAL5 STAC3 STAMBP STAT4 STIM1 STING1 STRA6 STRADA STUB1 STXBP1 SUCLA2 SUCLG1 SUMF1 SUOX SURF1 SYNE1 SYNE2 SYNGAP1 TACO1 TACR3 TAF2 TAFAZZIN TARDBP TARS2 TBC1D20
TBC1D24 TBCE TBL2 TBX1 TBX2 TBX4 TCAP TCF4 TCIRG1 TCN2 TCTN1 TCTN2 TCTN3 TECPR2 TERT TFG TG TGFB1 TGM6 TH THRA THRB TIA1 TIMM8A TINF2
TK2 TLR4 TMCO1 TMEM138 TMEM165 TMEM216 TMEM231 TMEM237 TMEM43 TMEM67 TMEM70 TMPO TNFRSF11B TNFRSF1A TNFSF4 TNNC1 TNNI3 TNNT1 TNNT2 TNPO3 TNXB TOR1A TP53 TPI1 TPK1
TPM1 TPM2 TPM3 TPO TRAPPC11 TRDN TREM2 TREX1 TRH TRHR TRIM2 TRIM32 TRIM37 TRPM6 TRPS1 TRPV4 TSEN54 TSFM TSHB TSHR TTC19 TTN TTPA TTR TUBA1A
TUBA8 TUBB3 TUBB4A TUBG1 TUBGCP6 TUFM TULP1 TWNK TXNRD2 TYMP TYROBP UBA1 UBE3A UBE3B UBR1 UCHL1 UFD1 UPB1 UPF3B UQCC2 VAMP1 VAPB VCL VCP VDR
VIPAS39 VLDLR VPS13A VPS13B VPS33B VPS37A VPS53 VRK1 VTI1A WASHC4 WASHC5 WDR11 WDR45 WDR62 WDR81 WNK1 WWOX XK XPA YARS1 YARS2 YWHAE ZC4H2 ZDHHC15 ZDHHC9
ZEB2 ZFYVE26 ZFYVE27 ZNF335 ZNF365 ZNF423 ZNF469 ZNF592
